Gene list: Human rhinovirus A20 1B
Species: Homo sapiens
Database: Enrichr library Virus-Host PPI P-HIPSTer 2020
Set type: human proteins that interact, or are predicted to interact, with a virus or viral protein
Resource: http://phipster.org/

Genes (24):
- GRB2 (growth factor receptor bound protein 2)
- NPM1 (nucleophosmin 1)
- YWHAZ (tyrosine 3-monooxygenase/tryptophan 5-monooxygenase activation protein zeta)
- FN1 (fibronectin 1)
- CSMD2 (CUB and Sushi multiple domains 2)
- SFN (stratifin)
- CD46 (CD46 molecule)
- STAT3 (signal transducer and activator of transcription 3)
- CD55 (CD55 molecule (Cromer blood group))
- SELP (selectin P)
- YWHAB (tyrosine 3-monooxygenase/tryptophan 5-monooxygenase activation protein beta)
- YWHAG (tyrosine 3-monooxygenase/tryptophan 5-monooxygenase activation protein gamma)
- APP (amyloid beta precursor protein)
- YWHAQ (tyrosine 3-monooxygenase/tryptophan 5-monooxygenase activation protein theta)
- SVEP1 (sushi, von Willebrand factor type A, EGF and pentraxin domain containing 1)
- CSMD1 (CUB and Sushi multiple domains 1)
- VCAM1 (vascular cell adhesion molecule 1)
- CSMD3 (CUB and Sushi multiple domains 3)
- CSNK2A1 (casein kinase 2 alpha 1)
- BRCA1 (BRCA1 DNA repair associated)
- SRC (SRC proto-oncogene, non-receptor tyrosine kinase)
- YWHAH (tyrosine 3-monooxygenase/tryptophan 5-monooxygenase activation protein eta)
- STAT1 (signal transducer and activator of transcription 1)
- YWHAE (tyrosine 3-monooxygenase/tryptophan 5-monooxygenase activation protein epsilon)
